Organism: Homo sapiens
Source: GenCC gene-disease validity submissions

Genes (6):
- ACP4 (acid phosphatase 4): supportive (autosomal dominant, Orphanet) PMID:27843125
- AMBN (ameloblastin): supportive (autosomal dominant, Orphanet) PMID:24858907
- ENAM (enamelin): supportive (autosomal dominant, Orphanet) PMID:11978766 PMID:14684688; strong (semidominant, PanelApp Australia) PMID:11487571 PMID:14684688
- ITGB6 (integrin subunit beta 6): supportive (autosomal dominant, Orphanet) PMID:24305999
- LAMB3 (laminin subunit beta 3): supportive (autosomal dominant, Orphanet) PMID:23632796
- SP6 (Sp6 transcription factor): supportive (autosomal dominant, Orphanet) PMID:32167558 PMID:33652941

Disease: amelogenesis imperfecta type 1
Identifier: MONDO:0015047
